# 15345049

Organism: Arabidopsis thaliana
Source: miEAA, miRBase Pubmed precursor

microRNAs (15):
ath-MIR418, ath-MIR393a, ath-MIR420, ath-MIR414, ath-MIR419, ath-MIR171b, ath-MIR417, ath-MIR415, ath-MIR172b, ath-MIR396b, ath-MIR426, ath-MIR169b, ath-MIR416, ath-MIR169g, ath-MIR413
